Compounds and their targets, Probes & Drugs
Organism: Homo sapiens

PD167980: KDM1A (covalent; biochemical pActivity 5.08)
PD167981: KDM1A (covalent; biochemical pActivity 5.08)
PD167970: KDM1A (covalent; biochemical pActivity 5.18)
PD167968: KDM1A (covalent; biochemical pActivity 5.23)
PD167971: KDM1A (covalent; biochemical pActivity 5.23)
PD167965: KDM1A (covalent; biochemical pActivity 5.35)
PD167994: KDM1A (covalent; biochemical pActivity 5.75)
PD138892: KDM1A (covalent; biochemical pActivity 5.89)
PD167976: KDM1A (covalent; biochemical pActivity 5.91)
PD138881: KDM1A (covalent; biochemical pActivity 6.21); MAOA (biochemical pActivity 5.46); MAOB (biochemical pActivity 4.3)
PD138878: KDM1A (covalent; biochemical pActivity 6.22); MAOA (biochemical pActivity 5.84); MAOB (biochemical pActivity 7.06)
PD138883: KDM1A (covalent; biochemical pActivity 6.47); MAOB (biochemical pActivity 4.55); MAOA (biochemical pActivity 5.59)
PD138858: KDM1A (covalent; biochemical pActivity 6.69); MAOB (biochemical pActivity 6.03); MAOA (biochemical pActivity 7.67)
PD138870: KDM1A (covalent; biochemical pActivity 6.88); MAOA (biochemical pActivity 7.03); MAOB (biochemical pActivity 4.94)
Bomedemstat: KDM1A (inhibitor; biochemical pActivity 5.0; drug target)
NCL-1: KDM1A (inhibitor; biochemical pActivity 5.8)
OG-L002: KDM1A (inhibitor; biochemical pActivity 7.7); HDAC6 (biochemical pActivity 5.59)
Seclidemstat: KDM1A (inhibitor; biochemical pActivity 7.89)
TAK-418 free base: KDM1A (inhibitor; biochemical pActivity 8.54); RCOR1 (cellular pActivity 8.48)
KDM2A/7A-IN-1: KDM2A (biochemical pActivity 6.8); KDM7A (biochemical pActivity 6.72)
KDM2B-IN-2: KDM2B (biochemical pActivity 10.68)
KDM2B-IN-1: KDM2B (biochemical pActivity 10.8)
GSK-J5: KDM2B (biochemical pActivity 4.62)
KDM2B-IN-4: KDM2B (biochemical pActivity 8.95)
Disulfiram analog 1: KDM4A (biochemical pActivity 4.82); ALDH1A1 (biochemical pActivity 6.89); ALDH2 (biochemical pActivity 5.47)
N-oxalyl-D-tyrosine derivative 9: KDM4A (biochemical pActivity 4.85)
N-oxalyl-D-tyrosine derivative 8: KDM4A (biochemical pActivity 4.89); KDM4E (biochemical pActivity 5.3)
ML021: KDM4A (biochemical pActivity 6.38; cellular pActivity 6.55); KDM2A (cellular pActivity 6.55)
Deferasirox methyl ester: KDM4A (cellular pActivity 5.0)
NSC 636819: KDM4B (biochemical pActivity 5.28); KDM4A (biochemical pActivity 5.22)
NCGC00244536: KDM4B (biochemical pActivity 8.0; cellular pActivity 8.0)
KDM4C-IN-2: KDM4C (biochemical pActivity 4.4)
WAY-628992: KDM4C (biochemical pActivity 5.12); TGR (biochemical pActivity 4.25); ALDH1A1 (biochemical pActivity 7.0)
BDBM50158803: KDM4C (biochemical pActivity 5.26; cellular pActivity 6.0)
BDBM50158755: KDM4C (biochemical pActivity 5.26; cellular pActivity 6.0); KDM5A (biochemical pActivity 7.1); KDM5B (biochemical pActivity 7.17)
Luteolin-7-rutinoside: KDM4C (biochemical pActivity 5.55); KDM4A (biochemical pActivity 5.54); DYRK1A (biochemical pActivity 4.8)
PD217226: KDM4C (biochemical pActivity 5.9); KDM4D (biochemical pActivity 5.8)
US10040779, Example 4: KDM4C (biochemical pActivity 6.26)
PD134170: KDM4C (biochemical pActivity 6.26); KDM5A (biochemical pActivity 6.26); KDM5B (biochemical pActivity 6.26)
BDBM50158794: KDM4C (biochemical pActivity 6.26; cellular pActivity 7.0); KDM5A (cellular pActivity 7.0); KDM5B (cellular pActivity 7.0)
